hsa-miR-193a-3p (part 1 of 2)
Homo sapiens, DIANA-TarBase v9

Targets supported by CLASH (1):
- AURKA (aurora kinase A)

Targets supported by Chimeric fragments (3):
SHOC2 IGF2BP1 KIAA0513

Targets supported by Chimeric fragments, HITS-CLIP (2):
- EFNB2 (ephrin B2)
- PDIK1L (PDLIM1 interacting kinase 1 like)

Targets supported by Chimeric fragments, PAR-CLIP (2):
DCAF7 ZMAT3

Targets supported by HITS-CLIP (2462):
ATXN7L1, ARPC1A, COQ8A, CUL2, PURB, KCNA4, CDC27, SULF2, UBE2T, CHERP, CHD3, PKD2, TNFRSF21, ARHGAP18, LPAR1, HOXB13, TRIM32, ST8SIA4, CPD, ITPRIP, DHX57, DDX39B, PHB1, TMED8, ENSG00000273025,
IPO11, UPF2, PPIL6, TBC1D23, CPT2, ITGAV, DMXL1, NRF1, CHGB, ETF1, EPAS1, TMX1, NPAT, RBM39, ZNF765, ALDH9A1, DERL2, FAM171A1, ADSL, RGP1, HERC1, DDHD1, HDAC4, DIDO1, SPATA20,
MLIP, PECAM1, MSL2, DDX46, ARL8B, RUVBL1, ZBTB5, STX1B, TLNRD1, C6orf132, ELOVL6, C10orf95, MARCHF7, HERPUD1, PIP4K2B, CUL4B, HK2, METTL2A, ATF6B, AMER2, CEP170B, FBXO16, RIMS4, STAM, IQGAP3,
PRORP, GOLGA7, ABCC3, CHMP4B, SIAH1, BAZ2B, MIEF2, SUGT1, NCAM1, SRSF5, IVNS1ABP, PECR, FXR2, TBC1D12, MAP1A, SNW1, CCDC180, OBSCN, LIMA1, DAAM2, NTRK3, MTHFD1, DNAJC5, TP53INP1, ATP6V0A2,
SPIDR, PRLR, ARHGAP32, MTMR12, RET, PTPRA, ABHD17B, ENSG00000288520, TSPAN17, IFI6, GPR139, HUNK, TMED7-TICAM2, MSANTD7, ELMOD2, DPY19L3, TTC33, GPRC5B, ZNF436, SSH3, ELK3, SLC6A6, CPM, EML5, DTNA,
PLBD2, DNAJC3, TBL1XR1, SALL1, PCDHAC2, FBXL16, EIF3L, ATRX, RAPGEF5, RFC4, MAPK14, TMEM25, RPS16, TDRD7, S100PBP, ABCB8, TRIM3, RGS7, NPNT, MTHFR, CACNB1, CYRIB, ZFYVE26, NHEJ1, FMNL2,
PIGS, BCL2L2, WASL, LAMC2, MMP16, USP9X, C1orf159, WAPL, IGSF9B, NCOA6, UQCRC1, VPS16, DEPDC5, CDK10, ETNK1, NNT, KDR, SLC12A6, RSPRY1, HIP1R, SMG8, CAB39, MTF2, ABCC1, ICE1,
TMEM59L, SLC7A2, IPO13, VAPB, OST4, WEE1, KPTN, PCLO, RNF25, CADPS2, BTAF1, TBC1D2B, CDK5RAP3, GREM1, FAF2, MAIP1, AHDC1, CGNL1, MARCHF6, NGLY1, AFAP1, PDAP1, MXRA5, BAK1, SLC39A6,
SEMA4F, PDK2, PPP1R1B, DDX3Y, GALNT1, SLC25A46, PIP4K2A, UBE3A, PPM1M, VEGFC, KIF1A, ESF1, XPO7, DPH7, OMD, PITPNM2, BZW1, SRP68, UGCG, CHMP7, GUSB, RBM12B, CTNNA2, STX6, RLF,
REXO2, ATXN1L, PCDHGC4, MTARC1, ATXN1, PHGDH, CEP41, ALG2, CACNG8, ENSG00000284776, GLCE, L1CAM, MCM5, SURF4, NAB1, SLC27A4, BECN1, TRIM36, AGFG1, XK, ZBTB20, SLC25A24, CBR4, CDCA7L, URI1,
FBXO38, TFIP11, PER3, TSC1, MBNL3, PRKG1, PWWP3A, PHF12, NCS1, NLE1, GPRASP1, YKT6, CHD9, RPUSD3, PCDHA7, MBNL1, DGKA, PATZ1, KPNA4, TNR, AMBRA1, SORCS1, ONECUT2, ATM, PCDH17,
ENSG00000258311, SUN2, TOM1L1, HDAC6, ENSG00000284431, MTERF2, ANKRD50, CLCN3, GFAP, MECOM, NAGPA, RAI14, DUSP5, SUSD5, USP54, RSPO2, TENM3, LAP3, LSM14B, SMIM14, INTS14, DST, ACKR1, FAM181B, GFM1,
CLSTN1, TMEM47, SH2B3, GRK5, H2AC11, ANKS1B, CCDC88A, TRAPPC11, TMOD1, MYO1E, OSBPL8, SLC15A4, INTS11, TUBB3, LTN1, SLC44A2, INSR, EIF2AK1, OXSM, DOCK3, NGEF, LLGL1, ENSG00000281348, LOC128031832, TET2,
FGF13, ALG13, RPAP2, POLH, SDC1, PCDHGA7, ANKRD44, CLSTN3, RBFOX1, TOM1L2, CTBS, SLC6A7, SCN2A, ATL2, SIRAL1, FRY, TMTC2, SPECC1, PITPNM3, PHF21A, ZCCHC7, ETV1, NDFIP1, FBXL17, MARCKSL1,
NUTF2, PDPK1, NSD2, PPARA, MCF2L2, COL5A1, DCUN1D2, RELA, CTSB, G3BP1, NFIA, BCAS2, ACTR8, HOXA13, SLC24A2, SORCS3, KMT5B, EXOC2, C12orf56, CARS1, ZBTB16, MAPK1IP1L, NEFM, NSFL1C, RAB5C,
AP3M1, AKAP6, MYBBP1A, TUBD1, SELENBP1, MAN2A1, CASZ1, CLASP2, NOP58, MME, GPR107, MMP1, LEPR, PPP3CA, DCUN1D1, LSP1, ANAPC7, NNAT, MLC1, RRAGD, ASS1, CLIC1, FAM199X, ENSG00000283149, UCK2,
COQ7, MATR3, B4GALT6, FARS2, DPP8, RAD17, SMPD1, PPP2CB, DCAF8, BANF1, SEPTIN11, COPA, SELENON, TIPARP, HERC4, EXT1, KIAA0930, PAK3, ZFP36L1, ISLR, EPC1, CYTH1, ENSG00000288550, XRCC1, RBM10,
CASTOR2, DUSP19, PCCA, MSH3, TRA2B, C2CD2, ARL6IP5, SYP, PNMA1, IPO5, RFWD3, MAST3, UNC5C, SMC1A, MAP9, SLC35F3, OCRL, DLAT, KIAA1549L, PCM1, IBTK, ENSG00000254692, GABRA3, HAP1, IFT88,
HIF1AN, ACSL6, HECTD4, FKBP4, RPS6KA3, VPS72, DCUN1D5, ESS2, NUMB, PRSS12, FBXO42, GARNL3, HACE1, GRIA1, CDIPT, ZC3H7B, NANS, HEMK1, IGSF8, PADI2, XPO4, ALDH1L2, PFKFB3, ARMC9, TAF1B,
ASXL1, PCDHGA11, BPTF, CD55, PDCD4, KPNA1, IL17RC, TRIM24, SLITRK4, LGI1, DNHD1, FAABTP, C1orf50, DYNC1LI2, AKAP8L, DUSP7, WSB1, DPP10, AKAP11, MACC1, TECPR1, ZNRF1, ZNF518B, ALDH2, PEAK1,
AFTPH, NCKAP5, C1QC, YY1AP1, SNX24, AIMP2, ENSG00000288725, AP3M2, HTATIP2, TMF1, ESRP1, PHC2, FNDC1, MAGI2, ANKS3, GMFB, HSPA13, SLC30A9, CLTA, SLC2A12, EHF, RNF24, SBNO2, ACVR1B, DCAF5,
FGD6, ENOX2, CNOT10, VCPIP1, DNM1L, GNPAT, RFX1, PAK6, SFXN1, USF1, FGF1, ABHD16A, NLK, RASA1, PHKG2, RAD54L2, RBBP7, SLC31A1, CABIN1, FBLN2, NR2F2, LNX2, FAM219B, ANKRD36C, BAALC,
GART, RBM19, AP3B1, MPHOSPH8, PCDHGA2, ATP6V1G2-DDX39B, BLOC1S1, UBE2J1, PRIM2, MTREX, ZC3H7A, ZC3H11A, C14orf132, C1QTNF2, BMAL2, GPR180, PSKH1, MDM4, GAN, SYT1, HDLBP, TUBG2, REPS2, ARHGEF37, CNOT4,
ARRDC1, DNAJC10, WNK3, DSEL, ATP9B, ZDHHC6, PBRM1, CDKAL1, FOXJ3, RANBP17, ERGIC1, SCPEP1, ITSN1, MRPL15, FAIM2, GRIK1, LRCH1, TRAK1, SNX27, WIPF2, TMEM170A, CCP110, NUBP1, PUF60, CNOT8,
DISP2, ZNF629, UTRN, GLB1, GNPTAB, SPRY4, ANLN, PRR15L, PPP2R2A, EIF2B4, TTI1, SRRM3, SUPT16H, SRF, GABARAPL2, ADARB2, UBXN2B, DNAJA4, BIRC6, ODC1, MDN1, PIGG, CPEB2, PBX1, HYCC2,
MYLIP, KHK, RARS1, TMEM69, YEATS2, PDCD11, SLCO4A1, RNF146, PIK3R1, INTS6L, VMA21, DHX40, FBXO34, EWSR1, ZNF644, CDC37, CECR2, SLC25A36, ENOPH1, CENPP, EIF4G3, KAT14, GLCCI1, SRP54, CYB561,
ZDHHC18, MRPL10, MANBA, HELLS, RECQL, KANK4, B4GALNT3, ARHGAP35, FLI1, PEX11B, PIK3R4, NEDD1, FTO, CPEB3, VPS4B, NUP107, CASK, TAX1BP1, CALU, DNAH3, ERGIC2, SMARCC1, WDR3, HMG20A, SLC9A7,
ZC3H11B, SURF1, ZC3H4, ASCC3, PPRC1, GREB1, SMU1, ZNF236, USP25, MAN2A2, VPS13D, ZRANB3, CYP51A1, ETFA, OAS2, EPHX4, TTPAL, RABEPK, MAU2, ESYT2, KLF8, SEPTIN2, EIF4E, RIF1, MSH2,
CIAO1, ARNT, CDK18, PCNX1, SH3RF1, NFASC, CYP2J2, MON2, PIGV, PTEN, GAS2L3, CLASP1, PTCHD1, CDCA2, LONRF1, CEBPG, PUS7L, NSD3, ZNF514, HSPA4, TMCC3, MKKS, ZNF148, TMEM161B, EFHD1,
FBXO25, DOCK1, LUC7L3, NNMT, ENSG00000173867, RNF2, TMLHE, JADE3, ARF1, TEK, CYP4V2, LRBA, SLC7A11, HOMER1, GABPA, SRA1, TMED7, DLST, NCKAP1, CYP2U1, ENSG00000289685, SPATA7, LTBP1, DYNC1I1, ELP1,
GRHL1, WDR7, ADGRL2, CANX, SYTL5, AHNAK2, CCSER2, QSOX2, SENP3, ENSG00000289697, EPN2, NWD1, ARMCX2, TTBK2, ANGEL2, MARK3, SHROOM2, PPP1R21, RBM23, QKI, ZSWIM6, ZHX1, SEMA5A, USP13, WWC3,
PABPC4L, SSR2, RHOBTB2, MAPK8IP2, NT5E, CAMTA1, FMN1, IGF2R, PDE8B, SCG5, BTG3, TMEM33, HNRNPA2B1, AFDN, INPP5B, PPIL4, RANBP2, ENSG00000290315, SMAD2, AVL9, ORC2, OPA1, RPS10-NUDT3, KDM2A, CNKSR3,
NOL4, CCDC126, CYP2R1, PLAT, SLC66A3, SHC3, SKIC8, ARHGAP19, LSM8, APC, SCMH1, CDCA8, LRP4, CAT, EMC4, SAPCD2, CCDC170, PPP1R35, RABGGTA, MINAR1, MOGS, LARP1B, CDYL2, CD63, ACAT1,
ATP2B3, OGA, PCDH11Y, TIA1, TENT5C, SH3TC1, MED1, VAMP8, MTOR, GAB1, SLK, ATP6V1D, SBNO1, THRAP3, ACY1, COL12A1, MYO18A, GPT2, KLHL15, RUNDC3B, CA2, CXCL2, XRN1, ATG2B, CBY1,
TRAPPC8, MRPL43, NKTR, RFK, GON4L, SYNCRIP, CTNND2, TMEM168, MAPKBP1, GABRB3, SPTBN4, CDC20, CCDC17, NEURL4, R3HDM1, TEX2, ITSN2, CPE, TRPM3, TAF6L, SSH2, SIK2, ENSG00000256646, ENSG00000250424, RAB4B-EGLN2,
HDAC9, CHD4, C1QTNF4, KIF3B, ENSG00000285130, TAB3, MYCN, MUS81, AUP1, SEC24A, RAB6B, SIDT1, NSL1, TXLNA, SLC25A13, SEC24B, MACROH2A1, KCNC2, HTT, RPS10, GHITM, ERI3, SEPHS2, HSPD1, RBMS1,
ZKSCAN5, MRPL20, CCDC6, COG1, USP19, MED13, AMD1, OSTF1, AVPI1, ECT2, PRKACB, NFYA, SEC62, PEG3, FMO5, PLAGL1, L3MBTL3, PTOV1, PXDN, NUFIP2, DDR2, NAA80, PRR13, BROX, PABPC1,
CHCHD5, NKAPD1, PCDHGA6, HSP90B1, FBXL5, ARMCX1, FBXW2, BRD10, SYNRG, TTC28, CDCA7, FBN1, PPP1R16B, NCAPD3, SPATS2L, USP32, SBF2, SEC31A, ISOC1, FAM216A, SLC31A2, GADD45G, STAB1, RTL5, GGA2,
SRSF9, MFN1, IARS1, FRMD3, OSBPL2, CEP85L, RIC8A, ENSG00000276418, PYROXD1, PACSIN1, CCT4, PSMC2, POC1B, TAB2, KDM5C, PHLDA2, LAMB2, LDLRAP1, AIF1L, CAP1, PPP1R10, XPR1, PGRMC2, CASC3, ASTN2,
KIF5A, ITGB8, DOK6, TMX3, MAFG, SDK1, ICAM5, RAD23B, CENPL, CARF, DENND4C, AFF2, MRPS22, PLOD2, NOMO2, ATG14, POC1A, BRD8, NUP54, DOCK7, LPCAT1, PODXL, KSR2, SDK2, LIMK1,
SYN1, BRPF1, HOOK1, DEF8, CACNB4, KIF1B, DUSP16, BORA, CNOT3, BRME1, ZNF532, ZBTB34, SNX18, GAPVD1, NEDD9, DAPK1, MCCC1, MAN2B1, BRD1, TTC7B, WDR45B, RAB5A, ANO8, CARM1, NUDT19,
LOXL4, SYNGR1, SEC61G, NAPG, COPB1, TENM2, VWF, PNMA2, KLHL24, AP2A1, TRANK1, MSANTD2, DAAM1, RABEP1, ACP1, MAPK8IP3, TMUB2, PRRG1, SRSF8, ZMYM4, AP2A2, MOSPD2, SPOPL, PIN1, DLG3,
MARVELD1, TOGARAM1, TMEM87B, CSAD, PPT2, PTPRM, POU6F1, ST8SIA3, SMARCA4, ABHD14A-ACY1, POLR1A, PCDHGA1, ENSG00000258830, HMCN2, BLM, STARD3, ALAS1, BCAS3, PPP1R18, PPP4R3A, USP24, GRSF1, ATXN7L3B, HDX, TMC6,
TBC1D9, CPSF2, CCDC121, HTR1E, SNRPD2, ATE1, CPTP, GPSM2, XIAP, TRAF2, RBM17, KLF3, ZBED6, RHCE, ARHGAP11A-SCG5, TAF5L, IGSF3, GPR158, B4GALT2, WDR5B, EMP1, SNRPF, PCDHA8, MYLK3, PCDH11X,
RELCH, FOXRED2, RPL14, SLC40A1, ZNF618, BRAF, PIK3CA, PSMB7, RASL11B, OSBPL3, DICER1, ARSD, CKMT2, CDC73, MYO5A, TCF20, PRKAB1, NANP, TRMT2A, ENC1, NEK7, LOX, DGKE, ZNF106, VPS13C,
PLP1, KCND3, EPS15L1, GOLGB1, TOP2B, GRIN2B, ZDHHC2, KLHL26, PSMB4, SAFB, SPRED1, CTDSPL2, CDKL2, LARP4B, INTS3, ATIC, C12orf43, ALDH1L1, HSD17B12, SNURF, ARPC4, TOP2A, SNRNP200, ZNF574, MAGEF1,
PXK, ATP6V1G1, GBE1, CERS6, CIPC, CLSTN2, KHDRBS3, GNAO1, TPP2, MCM3, ADD1, BSN, TAPT1, LRRC8A, CPSF3, ECPAS, VPS26A, RC3H2, IFI27L2, GAS7, SLC41A3, PI4K2A, MRPS28, GIGYF2, PARN,
ENSG00000288591, HADHA, ENSG00000282034, BBS1, ENSG00000285779, PDXK, ZBTB6, WSB2, CPT1B, AP1G1, EEF1A2, CNTN1, FOXP1, ST6GALNAC3, NELFA, PCDHGB1, DFFA, KLHL21, MYO1B, RHOG, POGZ, PTGS2, CKS2, ZDHHC8, ITGA7,
CENPT, AJAP1, SOS2, UBFD1, FRK, CENPI, PHLDA1, INPP4A, NSF, GUF1, MLXIP, ACTR3, SLC2A13, RFX3, FMN2, OXSR1, SIGLEC10, QSER1, TRIM2, CTR9, PARP6, EIF4B, TOMM22, PLRG1, PTK2,
WIZ, TAF15, EPM2AIP1, KLHL25, ATP11B, METTL8, GNB1L, CARMIL1, VSIG8, TAOK2, ENSG00000285897, SC5D, KLF9, INO80, KCNQ3, CLIP2, CPT1C, MYO5C, RAPGEF2, CDK13, TACC2, PTPN21, PPP1R37, BID, SNTA1,
DDI2, PLD6, RPS6KB1, PCDHGA12, AKR7A2, USO1, UVSSA, ENSG00000285816, ANAPC11, TOMM70, ENSG00000267261, ATP1A2, USP27X, SLC45A4, GLRX3, RBBP9, FAR2, UBQLN2, KIFC1, FLCN, SUDS3, AP5M1, LRP1B, GTPBP1, TSPYL5,
CAMSAP2, MED28, PSD4, DTD1, TWF1, TMEM41B, SOX12, GOLGA5, VPS18, TSPYL2, RPS7, SLC25A28, PAGR1, PCDHGA5, GSK3A, NBEAL2, CST6, NAA15, THOC5, PIEZO1, RASAL2, CUL4A, B3GALNT1, ZNF136, TMEM248,
TTLL4, ZBTB24, CEP15, SMURF1, RUSC2, RAB31, TANK, DENND5B, NPAS3, MORF4L2, PCDHGC5, TMEM35B, RAPGEF6, UBQLN1, GTPBP4, SORT1, CHTOP, CLIP1, SEMA6C, TTC19, STK24, DNAI4, AQP1, FUT9, SUFU,
SMIM43, HJURP, SS18L1, DESI1, ASAP3, ALKBH5, CORO1B, CACNA2D1, TBC1D4, GPX8, FBN2, ADAMTS1, DIP2A, PC, MYCBP2, EPS15, TATDN3, PKIA, GGA3, ENSG00000288674, MBTPS2, PHF2, CRELD1, IPO7, CBLL1,
GPR26, IL6ST, BKGD, GRM3, POGLUT3, CTIF, EMG1, LASP1, PHF20, CELSR2, DNAJB11, PIAS2, CALCOCO1, PPTC7, PCDHA11, STEEP1, TARS1, SPECC1L, STMN2, PCDHGA4, PHLPP2, DCTN6, DDX17, KLHL2, RHOBTB3,
KLHL23, NAA25, CEP97, ACOT9, SIGLEC9, MAP2K4, HIPK3, CREB3L4, MRPL21, PRKDC, PEX3, PRDM4, USP10, LEO1, ERBB4, CDK11B, ARFGAP2, MARF1, SH3RF3, PHKA2, PTPMT1, TOMM34, MED13L, DUSP18, UBE2Q2,
HP1BP3, POLR1F, ZBED8L, RGL1, MYO1C, JAK1, CPEB4, RPS14, PATJ, HARS2, PDZD8, REV1, MYT1L, MYO9B, SLC26A4, UBE3C, ATL3, TMEM144, SESTD1, CPNE2, RFC1, SLC25A15, ANKFY1, KATNB1, SHC1,
TMEM8B, ACBD3, LIMS1, CEMIP, ADPGK, GRN, TRIM62, NET1, GABRD, MED9, SPTBN2, TPK1, APPL1, DVL2, CHRNB1, ABHD8, PCDHGB5, GLI2, NCOA4, ACVR2B, PAQR7, OGT, HACD3, ABLIM3, DLG2,
NCOA3, OTOF, GIT2, TLCD5, NKAP, MON1B, TMEM150C, RPS20, SPDEF, SPPL3, MYH10, NDUFS6, ALDOA, SPTAN1, PEA15, GLS, CSNK1G1, NDUFS1, GPNMB, ANKRD26, CCDC28A, NSMCE4A, PRRC2B, SMAP1, SHPRH,
SLC16A12, GRB10, RICTOR, UNC5A, TSNAX, GALNT13, SLC7A14, TMEM132A, RSF1, GLI3, RNF185, CD46, ANKRD46, DET1, WDFY2, ZC3H15, SLC35F6, ROBO1, ENSG00000285304, RAB22A, UBP1, PRDX1, TRIM26, NFRKB, AP3S2,
TBL2, DUSP1, ZFYVE9, GABRB2, HMCN1, SENP7, CRTC1, ATR, ST3GAL6, ITPR1, DNAJA1, SLC38A2, VPS53, KLHDC2, CBX5, SPTLC2, PPP1R15B, ANKHD1-EIF4EBP3, KLHL11, SYNPO2, MRPS18B, PDLIM7, DCAF17, SOX9, ZNF669,
NAV1, TMEM106B, ZKSCAN1, TP53INP2, UIMC1, MIGA1, COL14A1, YTHDC2, DENND5A, ENSG00000214265, ZBTB7B, ZNF292, PCDHA6, POMK, TRMT6, AMIGO2, ELK1, DNPEP, SETX, IGFBP5, ATXN2, CREB3L2, LIFR, SEH1L, EPB41L2,
MYB, CBX6, DSP, EXOC6B, HNRNPA1L3, CTRB1, SINHCAF, UGGT2, RAB3GAP2, CD164, STRBP, HTR2A, THNSL2, ZNF536, PAM, USP45, ZBTB10, MRPL42, PCDHA13, ALOX5, USP40, UNC13B, RTN2, FEN1, ENSG00000284292,
TBCC, PDE3B, NCK1, HNRNPA1, ADAR, RRS1, TMED10, FRAS1, GSN, MAP3K11, C11orf68, GRHPR, FECH, ARL4C, USP11, IFT20, EHD3, CSTF2, ETV6, CMBL, HDGFL3, TGOLN2, TRPC3, STAT6, PLEKHH1,
HPCAL4, HSP90AB1, BRCA2, CFH, DERPC, ADIPOR2, SLC18B1, DENND3, BLTP1, PTAR1, TEP1, FSTL1, PCDHA4, MID2, MFHAS1, SEPTIN7, IRX3, SF3A1, SIPA1L2, PSD, ZFAND5, FMO4, ZFP36, RPN2, SYNE1,
HES1, C21orf91, GNB2, ANGPTL4, FBXO11, FOXO3B, TSG101, RIOX1, CNOT6, MGA, XPOT, EXTL2, CCNJ, DYSF, CDAN1, UBR3, NMT2, LRP1, UBE2M, KICS2, ELFN2, ZBTB18, PDE1C, NXPE3, PCDHA9,
MAP4K4, ZCCHC14, ALG3, CCDC47, MYH15, ZFAND3, CFAP43, BRWD1, WDSUB1, TUBB4B, SLC4A10, MFF, SAFB2, CEP68, DENND4A, PCDHGB7, ENSG00000288698, INTS2, PAFAH2, VCP, RFX4, MYADML2, GPRASP2, NR2C2, ENSG00000256500,
LRP8, PWP1, CTSD, SLX4, UBN1, KTI12, PSME4, ANKHD1, TTN, ABL2, ANXA6, MAPT, RPS6KA5, TRIM44, OSBPL1A, DGKH, MTSS2, APPBP2, DCBLD1, PPP2R5C, MED14, NDST3, CRYL1, SCN1A, CCNY,
EDC3, ARHGEF10L, TLE5, PANK3, BMF, HTR5A, ATPSCKMT, FLNB, LONP2, PPP5C, ARMCX3, UBE2W, KLHL36, RNF152, TUBGCP2, TMEM178A, UNC13C, PEX5, SPATA13, UTP15, ITGA1, SCCPDH, PTK7, PTBP3, PAPOLA,
EFEMP1, EIF3B, PPFIA2, NFS1, GLI1, CACNA1D, OSBPL6, PJA1, GTF3C2, FRRS1L, VPS8, LMO4, LOC128071544, TAF1, EEF2K, TNRC6B, HAUS6, FAM135A, DNAJC13, SEC24C, PLEKHA1, VAMP4, C17orf113, FBXO21, NBPF12,
STT3B, ENSG00000261147, CDYL, SYMPK, MEGF10, LEMD3, ENSG00000271741, ARPP21, TBKBP1, ZWILCH, ATP6V1B2, ARRB1, NAE1, PLOD3, WIPI2, COL3A1, SERPINE1, CTSL, TMOD2, MTO1, GSR, TCF7L2, FAM120C, LSM11, RBM14-RBM4,
FNDC4, MGAT2, WDFY3, EPRS1, NUDT14, SCAF11, YOD1, MEIS2, ZNF740, NRIP2, PPHLN1, PCDHGA8, SLC11A2, RIC1, PPFIA1, RNF141, ANKRD12, EXOC1, EYA3, FOSL2, GTF2I, SH3PXD2A, CLSPN, COL7A1, UPRT,
HNRNPC, RAD51C, FLRT3, MADD, YES1, ASH1L, LARP4, QPRT, TUBB4A, TM7SF3, GFPT1, SYNJ2, USP28, PNN, PPP6R1, SGTB, PPM1K, SACK1B, GATAD2B, NIBAN2, SIVA1, WDR11, IGHMBP2, GDA, ZNF317,
SND1, ETNPPL, HEATR1, TSC2, TRIM27, EFNA1, DNMT3A, OGDH, FAM221A, GTF3C1, BMPR2, PWWP2A, TOX4, ORAI3, SPATA2, NELFCD, CEP170, NSUN4, NUMA1, DRP2, TMEM120B, SCO2, TNFSF15, DDX6, CYGB,
ENSG00000284057, PCDHGB2, NOP56, GABBR2, SGPP1, ZNF609, PACSIN3, H1-0, RABGAP1, EN2, MYCBP, MEX3B, ZFP36L2, PTPN3, CSF1R, SALL2, ZNF652, CIT, CHD6, PRNP, SKP1, REV3L, MLH3, SULT4A1, ASB7,
PRPF39, PTPA, TAF9B, EPN3, SERPINB1, TEAD4, VWA5B2, TGFBRAP1, ZRANB2, MTMR4, KDM5A, PHF10, ATP11A, ZBTB9, SRPK2, GTF2H1, QRICH1, INO80D, INTU, CDK5RAP2, WDR47, CHRNB2, NF1, VPS26B, TMEM106C,
DVL3, ANKRD52, NREP, ERCC3, GALC, R3HDM2, INTS8, MIEN1, ATG10, SS18, ARFGEF1, MAGED1, PEX5L, NCKAP5L, LDLRAD4, TRIM37, CEP43, BCL6, ZNF667, TRAK2, ZBTB1, BICC1, WDR17, RPL11, ARRDC4,
GABRG2, SNRPN, PPP6C, MAP3K1, STK4, PKN2, POU2F1, NDE1, RBM22, NUP205, FAM168B, SYT14, CMPK2, ITPRID2, PHF23, TMEM151A, BRSK1, GPR176, PCDH1, RALGPS1, BRCC3, BOC, UBE2Z, MAP3K3, TMEM268,
UBA6, GBF1, HIPK1, PCDHAC1, ASTN1, CCSER1, BBS2, NRCAM, DYNC2H1, ZNF32, RBM47, PCDHGB4, USP1, TSPAN6, PPOX, ETS1, SPG21, SMAD5, RUBCNL, PGAM4, CLPB, ARHGEF7, S100A10, ADGRL3, SEC23B
